Human herpesvirus 8 type M: curated Gene Ontology annotations
Source: UniProt-GOA
Evidence codes: IDA direct assay; IPI physical interaction

negative regulation of DNA-templated transcription (biological process, GO:0045892)
- P88946 (IRF tryptophan pentad repeat domain-containing protein): involved in, IDA PMID:10733899

identical protein binding (molecular function, GO:0042802)
- P88920 (ORF 31): enables, IPI with UniProtKB:P88920 PMID:16339411
- P88945 (ORF 57): enables, IPI with UniProtKB:P88945 PMID:16339411
- P88960 (Kaposin): enables, IPI with UniProtKB:P88960 PMID:16339411
- P88951 (ribonucleoside-diphosphate reductase): enables, IPI with UniProtKB:P88951 PMID:16339411

protein binding (molecular function, GO:0005515)
- RIR1 (Ribonucleoside-diphosphate reductase large subunit): enables, IPI with UniProtKB:P88945 PMID:16339411; enables, IPI with UniProtKB:P88951 PMID:16339411
- P88919 (Probable DNA packing protein C-terminal domain-containing protein): enables, IPI with UniProtKB:P88918 PMID:16339411
- P88954 (ORF 63): enables, IPI with UniProtKB:O40944 PMID:16339411; enables, IPI with UniProtKB:P88946 PMID:16339411
- Q98141 (ORF 23): enables, IPI with UniProtKB:P88946 PMID:16339411
- P88918 (ORF 28): enables, IPI with UniProtKB:P88919 PMID:16339411; enables, IPI with UniProtKB:P90489 PMID:16339411
- P88964 (ORF 75): enables, IPI with UniProtKB:O92608 PMID:16339411
- P88947 (ORF K10): enables, IPI with UniProtKB:O40944 PMID:16339411; enables, IPI with UniProtKB:P88920 PMID:16339411; enables, IPI with UniProtKB:P88929 PMID:16339411
- P88920: enables, IPI with UniProtKB:P88947 PMID:16339411; enables, IPI with UniProtKB:P88948 PMID:16339411
- P88948 (ORF K11): enables, IPI with UniProtKB:P88920 PMID:16339411; enables, IPI with UniProtKB:P88951 PMID:16339411
- P88958 (Packaging protein UL32): enables, IPI with UniProtKB:P88947 PMID:16339411
- P88939 (ORF K8): enables, IPI with UniProtKB:P88925 PMID:16339411; enables, IPI with UniProtKB:P88945 PMID:16339411
- P88945: enables, IPI with UniProtKB:P88939 PMID:16339411; enables, IPI with UniProtKB:P88952 PMID:16339411
- P88960: enables, IPI with UniProtKB:P88947 PMID:16339411
- P88961 (DED domain-containing protein): enables, IPI with UniProtKB:Q12933 PMID:16311516
- P88951: enables, IPI with UniProtKB:O40944 PMID:16339411; enables, IPI with UniProtKB:P88944 PMID:16339411; enables, IPI with UniProtKB:P88948 PMID:16339411
- P88904 (ORF 6): enables, IPI with UniProtKB:P90489 PMID:16339411
- P88944 (ORF 56): enables, IPI with UniProtKB:O40940 PMID:16339411; enables, IPI with UniProtKB:P88951 PMID:16339411
- P88941 (Herpesvirus envelope glycoprotein N domain-containing protein): enables, IPI with UniProtKB:P90489 PMID:16339411; enables, IPI with UniProtKB:P90495 PMID:16339411
- P88929 (Herpesvirus helicase-primase complex component domain-containing protein): enables, IPI with UniProtKB:P88947 PMID:16339411
- P88910 (ORF K7): enables, IPI with UniProtKB:P90489 PMID:16339411
- P88925 (ORF 37): enables, IPI with UniProtKB:P88939 PMID:16339411
- P88946: enables, IPI with UniProtKB:P45481 PMID:10733899; enables, IPI with UniProtKB:P88954 PMID:16339411; enables, IPI with UniProtKB:Q98141 PMID:16339411
- P88927 (ORF 39): enables, IPI with UniProtKB:F5HFQ0 PMID:12771417
